Organism: Homo sapiens
Source: miEAA, miRTarBase mature

microRNAs (5):
hsa-let-7c-5p, hsa-miR-125a-5p, hsa-miR-132-3p, hsa-miR-142-3p, hsa-miR-155-5p

microRNA set: ETNK2
